# endocardial cushion development

Organism: Danio rerio
Source: FishEnrichr library Phenotype GeneRIF
Set type: genes linked to the term through PubMed papers that mention both

Genes (14):
bmp4, klf2a, npnta, cemip2, actc2, pkd2, fbn3, klf4, crip2, tmsb4x, hdac5, nr2f1a, 192346, has2
